Organism: Homo sapiens
Source: miEAA, NPInter mature

microRNAs (92):
- hsa-miR-10a-3p
- hsa-miR-1246
- hsa-miR-126-3p
- hsa-miR-127-3p
- hsa-miR-1276
- hsa-miR-1283
- hsa-miR-1284
- hsa-miR-129-2-3p
- hsa-miR-1323
- hsa-miR-137-3p
- hsa-miR-138-2-3p
- hsa-miR-145-3p
- hsa-miR-146a-3p
- hsa-miR-148a-3p
- hsa-miR-148b-3p
- hsa-miR-150-3p
- hsa-miR-152-3p
- hsa-miR-183-3p
- hsa-miR-186-3p
- hsa-miR-1908-5p
- hsa-miR-193a-3p
- hsa-miR-193b-3p
- hsa-miR-205-3p
- hsa-miR-2054
- hsa-miR-21-3p
- hsa-miR-300
- hsa-miR-3065-3p
- hsa-miR-3120-3p
- hsa-miR-3133
- hsa-miR-3159
- hsa-miR-3163
- hsa-miR-3168
- hsa-miR-3171
- hsa-miR-32-3p
- hsa-miR-33a-3p
- hsa-miR-33b-3p
- hsa-miR-340-3p
- hsa-miR-34a-3p
- hsa-miR-34c-3p
- hsa-miR-365a-3p
- hsa-miR-374a-3p
- hsa-miR-374b-3p
- hsa-miR-376c-3p
- hsa-miR-379-3p
- hsa-miR-380-3p
- hsa-miR-381-3p
- hsa-miR-411-3p
- hsa-miR-425-3p
- hsa-miR-4282
- hsa-miR-4311
- hsa-miR-4313
- hsa-miR-432-3p
- hsa-miR-449a
- hsa-miR-449b-3p
- hsa-miR-485-3p
- hsa-miR-494-3p
- hsa-miR-495-3p
- hsa-miR-513a-3p
- hsa-miR-516b-3p
- hsa-miR-520d-3p
- hsa-miR-524-3p
- hsa-miR-526b-3p
- hsa-miR-548a-3p
- hsa-miR-548a-5p
- hsa-miR-548b-3p
- hsa-miR-548c-3p
- hsa-miR-548d-3p
- hsa-miR-548e-3p
- hsa-miR-548f-3p
- hsa-miR-548h-5p
- hsa-miR-548i
- hsa-miR-548j-5p
- hsa-miR-548k
- hsa-miR-548l
- hsa-miR-548n
- hsa-miR-548o-3p
- hsa-miR-548t-5p
- hsa-miR-548w
- hsa-miR-548x-3p
- hsa-miR-559
- hsa-miR-5688
- hsa-miR-576-3p
- hsa-miR-577
- hsa-miR-578
- hsa-miR-582-3p
- hsa-miR-583
- hsa-miR-588
- hsa-miR-589-3p
- hsa-miR-7-1-3p
- hsa-miR-7-2-3p
- hsa-miR-889-3p
- hsa-miR-944

microRNA set: GAS1
